Organism: Caenorhabditis elegans
Source: Gene Ontology annotations
Aspect: biological process
Evidence codes: IMP mutant phenotype

Genes annotated directly (1):
- rmif-2 (RecQ-mediated genome instability protein 2 homolog): involved in, IMP PMID:34252074

Further genes annotated to more specific terms (6):
zyg-11 etc-1 mat-3 rbx-1 elc-1 cul-2

GO term: positive regulation of meiotic chromosome separation
Any process that activates or increases the frequency, rate or extent of meiotic chromosome separation.
Identifier: GO:1905134
Synonyms: positive regulation of chromosome separation during meiosis; positive regulation of meiotic chromosome resolution; up regulation of chromosome separation during meiosis; up regulation of meiotic chromosome resolution; up regulation of meiotic chromosome separation; up-regulation of chromosome separation during meiosis
Parent terms: is a regulation of meiotic chromosome separation; is a positive regulation of chromosome separation; is a positive regulation of reproductive process
Regulates: positively regulates meiotic chromosome separation
Child terms with annotated genes: positive regulation of metaphase/anaphase transition of meiotic cell cycle (6)
